# Atresia

Organism: Homo sapiens
Source: Harmonizome dataset DisGeNET Gene-Disease Associations
Set type: disease
Association: gene-disease associations curated from genetic association studies
Measurement: genetic association by data aggregation from genome-wide association and other genetic association studies

Genes (98):
GATA4 BBS1 POMT2 ITGA8 FKTN TBX6 VEGFA AGTR2 TSHZ1 GRIP1 CCN2 SIX5 POR ATM COX8A GSC NDUFB11 GLI3 SIX1 DCHS1 HEY2 SMC3 GMNN NR5A2 AQP8
EFTUD2 CDC45 LARGE1 RSPO2 RELA CCDC28B SEMA6C FAT4 P2RX5 EYA1 SLC2A7 SUMO2 ORC6 SMC1A SF3B4 CTSL FRAS1 TRPS1 DYNC2LI1 TBC1D24 SNRPB ORC1 PAX1 ATF6 HDAC8
FREM2 FKRP IGSF3 TP53 TCOF1 CTSD IGFBP2 AURKB RAD21 CHD7 F2 AKT1 MKKS FOXO3 GATA3 FGFR3 CARTPT PTK2B WNT3 SETD5 TWIST2 FSHR SFRP4 RPL26 CASP3
STAT1 WT1 RPL11 FGFR2 POMT1 DST SMAD4 TFAP2A NIPBL ORC4 PAX3 GH1 KMT2A CYP19A1 CDT1 NOTCH3 SMAD3 CDC6 MTFMT RIT1 TP63 TYRO3 HOXA2

Link: https://www.disgenet.org/browser/0/1/0/C1321884
